# NDUFA1

Organism: Homo sapiens
Source: miEAA, NPInter mature

microRNAs (18):
- hsa-miR-3132
- hsa-miR-3187-3p
- hsa-miR-655-3p
- hsa-miR-328-3p
- hsa-miR-335-3p
- hsa-miR-579-3p
- hsa-miR-30e-3p
- hsa-miR-187-3p
- hsa-miR-590-3p
- hsa-miR-548v
- hsa-miR-1909-3p
- hsa-miR-369-3p
- hsa-miR-221-3p
- hsa-miR-3146
- hsa-miR-493-3p
- hsa-miR-222-3p
- hsa-miR-664a-3p
- hsa-miR-126-3p
